Compound: AES-350
Species: Homo sapiens
Database: Probes & Drugs

Targets (5):
- HDAC1 (histone deacetylase 1): cellular pActivity 6.22
- HDAC10 (histone deacetylase 10): cellular pActivity 6.05
- HDAC3 (histone deacetylase 3): cellular pActivity 6.73
- HDAC6 (histone deacetylase 6): biochemical pActivity 7.62; cellular pActivity 7.46
- HDAC8 (histone deacetylase 8): cellular pActivity 6.61
